GO term: cytosol to ERGIC protein transport
Species: Homo sapiens
Database: Gene Ontology annotations
Description: The directed movement of proteins from the cystosol to the endoplasmic reticulum-Golgi intermediate compartment (ERGIC).
Identifier: GO:0106273
Parent terms: is a protein transport
Aspect: biological process
Evidence codes: IMP mutant phenotype

Genes annotated directly (1):
- TMED10 (transmembrane p24 trafficking protein 10): involved in, IMP PMID:32272059
